Organism: Arabidopsis thaliana
Source: Gene Ontology annotations
Aspect: biological process
Evidence codes: IBA biological aspect of ancestor; IDA direct assay; IEA electronic annotation; IMP mutant phenotype; TAS traceable author statement

Genes annotated directly (7):
- ABA2 (NAD(P)-binding Rossmann-fold superfamily protein): acts upstream of or within, IMP PMID:9787459
- BAC2 (Mitochondrial substrate carrier family protein): acts upstream of or within, IMP PMID:20172963
- DELTA-OAT (ornithine-delta-aminotransferase): acts upstream of or within, IDA PMID:9576796
- NAC042 (NAC domain containing protein 42): acts upstream of or within, IMP PMID:22345491
- P5CR (pyrroline-5- carboxylate (P5C) reductase): involved in, IEA; IBA
- P5CS1 (delta1-pyrroline-5-carboxylate synthase 1): acts upstream of or within, TAS PMID:10441499; IMP PMID:17971042; IMP PMID:23234543; TAS PMID:7773306 | involved in, IEA
- P5CS2 (delta 1-pyrroline-5-carboxylate synthase 2): acts upstream of or within, IMP PMID:17971042; IMP PMID:23234543; TAS PMID:9351242 | involved in, IEA

Shown not to apply (1):
- DELTA-OAT : involved in, IMP PMID:18419821

GO term: L-proline biosynthetic process
The chemical reactions and pathways resulting in the formation of L-proline, an L-enantiomer of a chiral, cyclic, nonessential alpha-amino acid found in peptide linkage in proteins.
Identifier: GO:0055129
Parent terms: is a L-proline metabolic process; is a glutamate family amino acid biosynthetic process
